Organism: Dictyostelium discoideum
Source: Gene Ontology annotations
Aspect: cellular component
Evidence codes: IDA direct assay

Genes annotated directly (2):
- ctxA (actin binding protein): located in, IDA PMID:21710202
- rgaA (IQGAP-related protein): located in, IDA PMID:22302991

GO term: lateral part of motile cell
The area of a motile cell perpendicular to the direction of movement.
Identifier: GO:0031255
Parent terms: is a lateral part of cell
